microRNA set: positive regulation of dendrite morphogenesis
Species: Mus musculus
Database: miEAA, miRPathDB GO Biological process mature

microRNAs (2):
mmu-miR-186-5p mmu-miR-142a-5p
